Localized neuroblastoma
Homo sapiens, Human Phenotype Ontology gene annotations

Identifier: HP:0006768
Synonyms: Localised neuroblastoma
Parent terms: is a Neuroblastoma

Genes with this phenotype in their diseases (2):
- MAPRE2 (microtubule associated protein RP/EB family member 2): Multiple benign circumferential skin creases on limbs (ORPHA:2505, occasional)
- TUBB (tubulin beta class I): Multiple benign circumferential skin creases on limbs (ORPHA:2505, occasional); skin creases, congenital symmetric circumferential, 1 (OMIM:156610)
